sno(s)RNA processing
Arabidopsis thaliana, Gene Ontology annotations

Any process involved in the conversion of a primary snoRNA family RNA transcript into a mature snoRNA (eukaryota) or sRNA (archaea).

Identifier: GO:0043144
Parent terms: is a RNA processing; is a sno(s)RNA metabolic process
Child terms with annotated genes: sno(s)RNA 3'-end processing (13); box C/D sno(s)RNA processing (3); box H/ACA sno(s)RNA processing (1)
Aspect: biological process
Evidence codes: IEA electronic annotation; IMP mutant phenotype

Genes annotated directly (2):
- PRORP2 (proteinaceous RNase P 2): acts upstream of or within, IMP PMID:22549728 | involved in, IEA
- PRORP3 (proteinaceous RNase P 3): acts upstream of or within, IMP PMID:22549728 | involved in, IMP PMID:22549728; IEA

Further genes annotated to more specific terms (13):
- NAP57 (homologue of NAP57)
- RRP41L (3'-5'-exoribonuclease family protein)
- FIB1 (fibrillarin 1)
- AT1G54440 (Polynucleotidyl transferase, ribonuclease H fold protein with HRDC domain-containing protein)
- RRP41 (3'-5'-exoribonuclease family protein)
- AT3G46210 (Ribosomal protein S5 domain 2-like superfamily protein)
- AT5G35910 (Polynucleotidyl transferase, ribonuclease H fold protein with HRDC domain-containing protein)
- RRP4 (ribosomal RNA processing 4)
- AT2G32415 (Polynucleotidyl transferase, ribonuclease H fold protein with HRDC domain-containing protein)
- AT2G07110 (exosome complex exonuclease RRP46-like protein)
- FIB2 (fibrillarin 2)
- AT5G52490 (Fibrillarin family protein)
- La1 (La protein 1)
